Organism: Homo sapiens
Source: Harmonizome dataset DisGeNET Gene-Disease Associations
Set type: disease
Association: gene-disease associations curated from genetic association studies
Measurement: genetic association by data aggregation from genome-wide association and other genetic association studies

Genes (40):
ALB, BRD2, BTK, CSHL1, FBRS, FBXO8, GH1, GHR, GHRH, GHRHR, GHSR, GLI2, GNRH1, GNRHR, GPR101, HESX1, HGH1, IGF1, IGFBP3, KISS1, KISS1R, LHX3, LHX4, MMUT, NR5A1,
OTX2, PAX6, PHEX, POMC, POU1F1, PRL, PROP1, RNPC3, SDS, SHBG, SLC20A1, SOAT1, SOX3, TACR3, TG

Set: Pituitary Dwarfism
A type of reduced stature with normal proportions related to dysfunction of the pituitary gland related to either an isolated defect in the secretion of growth hormone or to panhypopituitarism, i.e., a deficit of all the anterior pituitary hormones. (Human Phenotype Ontology, HP_0000839)
Link: https://www.disgenet.org/browser/0/1/0/C0013338
